PD241200
Homo sapiens, Probes & Drugs

Targets (5):
- CASP6 (caspase 6): biochemical pActivity 5.57
- CTDSP1 (CTD small phosphatase 1): biochemical pActivity 5.4
- GRK2 (G protein-coupled receptor kinase 2): biochemical pActivity 5.49
- NSD2 (nuclear receptor binding SET domain protein 2): biochemical pActivity 4.93
- POLB (DNA polymerase beta): biochemical pActivity 5.35
